Gene list: NCI-H1876
Species: Homo sapiens
Database: Harmonizome dataset COSMIC Cell Line Gene Mutation Profiles
Description: disease: carcinoma; classic small cell lung cancer (lung primary) (Cell Line Ontology, CLO_0008027)
Set type: cell line
Association: gene-cell line associations by mutation of gene in cell line
Measurement: gene mutation by data aggregation

Genes (642):
SCAF11, ASXL1, ZNF354B, OR2T34, FCRL5, ANAPC1, COL27A1, CABS1, ZNF417, GTF3C1, ASIC2, BRWD3, OBSCN, GLI2, ARID1B, GOSR2, CGB1, ESYT3, ZNF71, PDGFRB, MAEL, MYO7B, NCAN, FCN1, VPS8,
IRF2, EBF2, UGT3A2, TCEA1, ADAMTSL2, PCDH15, KIAA0319, PCDHB14, DNAJC5G, PHKB, NFATC1, PRSS8, CDK5RAP2, RBM28, C1QTNF3, NRP1, TRERF1, LETMD1, DNMT3A, CDYL2, ZFHX4, COL6A6, BIRC3, GCLC, TPP1,
FAP, ATP1A2, CACNA1I, KCNC2, EXT1, WDTC1, AIPL1, SLC24A5, ITPR2, CRYBG2, KLHL2, ZMAT4, GRM3, PNPLA3, SELP, MYB, PRDM14, IFT56, ADGRV1, NLRP13, LAMA2, DLC1, SYNE3, ELP2, UNC5D,
IDH3B, MAML3, RAB28, PDGFRA, CFAP97, CEACAM4, ANKRD27, DIP2B, ENTPD6, ANKRD28, MUC16, FRMPD1, KLHL4, IRAK2, ADAMTS20, RAD51AP2, ATP8B4, PDGFC, HMGN4, SMYD2, ZNF799, CYP4F12, OR10X1, TNXB, PCDHB10,
DOCK4, AIMP2, ABCB5, OR2H2, PLEKHA5, CHPF2, SPTLC3, ZNF763, AOX1, QTMAN, DSC3, CCPG1, UNC13C, AXL, TEX9, MPZ, UBE3D, PLEKHA8, GEMIN4, USP47, CYP2A13, ROCK1, DOCK6, DLGAP2, SPTAN1,
KHDRBS3, ATP2A1, CCDC47, PROK1, POGZ, MB, SOX30, ZNF835, TFG, SLC23A1, CDH11, TNFRSF6B, NPY4R, BRSK2, RALGAPA1, ZNF599, MYH15, FAM131B, MFSD2B, DPEP3, EPHA4, BBS5, SYNGR4, FHOD3, ATIC,
CAT, NRAS, ZC3H13, NWD2, TUBB7P, KRT9, NEDD1, EFHC2, PCDHG@, DIRAS1, FAABTP, ZRANB3, SPECC1L, AKR1B15, HPS5, SETBP1, FREM3, SLC22A6, LIMCH1, RBBP6, NEGR1, MTMR7, RABGAP1L, OR51H1, PRKAA2,
MICALL2, MDN1, RFX7, ZFP36L2, PNPLA8, TBXT, PRAMEF4, LPCAT4, LAMP1, USP36, SPHKAP, WDR88, KCNQ3, HLA-DOA, MED1, S100PBP, ELFN1, DNAH9, TCHH, ZSCAN5C, ZNF227, MMP27, SCIN, ZSCAN10, MCAM,
YEATS2, TNPO3, TBC1D8, KCNH8, MFSD6L, BCL7C, SARDH, CSMD3, RAB20, GSDME, PRKAG3, METTL13, SBF1, RB1, MFN1, LEPR, SEPTIN12, PIK3R3, MTIF2, MN1, SLC17A9, TRAPPC10, PLG, BIRC6, DDX60,
USP38, ADHFE1, CEP89, FAM193B, RPL29, KLB, USP24, USE1, EXOC3, PCDH18, CASK, SLC12A1, CRYBG1, CHKB, TENM4, EP300, APBA2, BHLHA15, BRD1, MC2R, PIK3R4, LAMB1, OR1G1, TRPM6, STXBP5,
SCARF2, HYAL2, ABHD3, UHRF2, CUBN, MRAP, CPXM2, PBOV1, GAS2L3, ABCC6, TPO, MKRN2, OR10C1, ATP13A5, NCK2, SERPINA7, ADGRF2P, RICTOR, S100A2, PRKCA, KIF20B, CHAT, CHODL, KCNG1, OSM,
PGK2, OR8K5, PCDHGA2, WNT2, ZNF850, CREBBP, HERC5, KRT5, SYNJ2, FIGN, OR5H6, CASKIN1, SLC35F4, ZNF518A, SPATA31D4, CGN, ANKRD17, TTF2, BFSP1, ZNF252P, MAP4, ERBB4, PLA2G4F, PHF14, HK2,
MUC4, KMT2D, TMEM74, SIMC1, MCTP1, KRT31, LCE3D, ARHGEF25, CABP2, CCKAR, CD1D, CDIPT, FAM193A, GATAD2B, GTF3C4, TNN, PHF20, STAU2, ZSCAN22, ITGB2, MUC12, NFASC, GTPBP10, MYH2, TESK2,
ZNF215, SPINT4, CEP290, SPN, SIRPB1, CFAP91, SIGLEC1, COL11A1, FAT3, MEP1B, POLE, VPS16, HERC3, NDUFS4, FAT1, ASTN1, BZW2, PTPRT, ADRA1A, TM9SF2, OR2AP1, TM2D3, LRP2, PDLIM2, OR2J3,
PPP1R15A, FKBP10, ASH1L, PCDHB13, TOGARAM1, ACOXL, DNAH11, GLB1, SLC25A12, DCLRE1C, TBCK, KIF18B, HYDIN, TMEM132D, WWP1, DPEP2, ANKS1B, NCKAP5, TRPM4, USF3, ACSL5, PKD1L1, STAU1, KCNB1, MAPK12,
MYEF2, KIAA1671, OR5H2, NEDD9, LRFN2, CNR1, TAAR8, BORCS5, TENM1, NLRC4, AHR, MBTD1, SLC5A1, CHST1, CLCN1, LCP1, KCNH4, AIG1, WNT1, NRROS, PXDNL, NLRP7, ZNF451, ANK2, SRRT,
APBB1, FAM149B1, CEP43, UGT1A9, TOPORS, GLCCI1, ABCA13, RP1L1, OPN4, TMED10, PROKR1, CACNA1H, SLC4A2, CPED1, ZNF443, NRIP1, KIF11, PIP4K2A, SLC6A19, CNDP1, CADM3, AHI1, SLC22A11, TBL3, INTS1,
RAF1, BRSK1, LRRIQ4, MTUS2, NLRP1, FMN1, GABRB3, PYM1, PLCH1, DHX38, KIF6, IQUB, ANKK1, MUC5AC, DST, PCDHB16, NLRP14, PAK5, ZBED4, BLTP3B, KLHL8, SFMBT2, ERCC2, SOX2, DLL4,
PKD1L2, ANKS1A, PRIM2, ITPRIPL2, MYH8, CLNK, DPYD, HACE1, NCOA2, NOP14, ADAMTS12, RXRB, OTOG, NLRP9, DNMBP, SPATA31D1, TANC2, SLC24A1, CTNNA3, MAPK13, KRTAP9-1, AKAP8, ZNF717, ANGPT1, IGDCC3,
COL3A1, CYP21A2, ARHGEF11, ZNF670, LMNB2, SPATA3, PHACTR1, DTX4, FAM81B, SCN7A, ACAD8, SPTA1, SLC12A3, TRPV3, TRRAP, CIB4, CAMSAP1, MYO6, STK26, TTN, IMPDH2, DPF3, ZNF525, ZG16B, SYNE1,
ARHGEF12, ZP4, VCAN, OR8D4, LCA10, EPOR, ITPKC, MORC1, SCAPER, GALNTL6, NSUN4, SLCO5A1, COL4A3, FAM86C1P, CHD5, EDNRB, APCDD1L, FSCN3, KALRN, KIRREL2, OR4M1, TLE6, DNAJC5B, GPRC6A, GARS1,
SUN5, UBA6, PCDHB18P, ARMC2, FBXW7, MYBPC2, ALDH16A1, ZNF536, ADGRL3, ABCC8, GJD2, DIS3L2, CBLN3, PTPRQ, ZNF28, CYP4F22, CSMD2, AQP12B, ADGRE3, SCML2, SP140, BEND2, DYSF, TNR, CCDC141,
NMD3, MFAP4, ZNF725P, KLHL3, SLC7A4, TTLL12, NTRK3, HUWE1, HEPH, MGAM, OR1J4, FHDC1, ATP11A, CYP11B1, IMPG1, PTPRZ1, SYT3, CSF2, HLA-DRB5, KIF4B, COL5A3, SH3TC1, UNC80, HOXB9, LENG8,
CNST, MUC5B, TP53, OR8H3, COL22A1, SERPINI1, TNIP1, WDR49, SEZ6L, SF3A1, RTEL1, FGD6, PRDM5, FGA, COL28A1, CRB1, RBM10, PITRM1, TAF1L, SLC43A1, NLRP5, SLC25A4, MROH2B, SHPRH, CDH19,
WDR64, GPAM, FIGNL1, PLEKHG4B, BCL11A, EPHA6, MBTPS2, GRK6, PREX1, SEC14L3, ITIH1, RNF38, LRP1B, OC90, ARHGEF4, TNC, PCDHA9, DSC1, CPNE3, SLC5A5, FSTL5, CCDC91, ADAM9, USP29, GPR179,
ARHGAP27, SLC10A6, FGD3, CHST8, TRIM55, GALR1, FUT9, BTNL9, ARHGEF5, ZNF335, ZIM2, ZNF587, TPSB2, TRIM36, LRP12, DHRS11, CACNG6
